# Phosphoinositides and their downstream targets

Organism: Homo sapiens
Source: Enrichr library BioPlanet 2019
Set type: genes taking part in a curated pathway
Resource: https://tripod.nih.gov/bioplanet/

Genes (25):
PFKL ARF1 PRKCE GSK3B PLCG1 VAV2 AP2A1 EEA1 AKT1 AP2M1 RAB5A ARHGEF2 TAMALIN GSK3A JAG1 PRKCZ RPS6KB1 LYN PFKM GTF3A BAD PFKP BTK RAC1 PDPK1
